Organism: Homo sapiens
Source: ChEA3 tissue library, innate immunity
Content: genes co-expressed with the factor in samples of this tissue

Co-expressed genes (300):
AMOTL2, FRMD6, PRSS23, HOXC9, KRT34, TPBG, FAM177A1, RAB12, CDC42EP4, MTND3P16, POSTN, ARMCX1, HOXD11, HOXD10, FJX1, CFH, FZD6, HOXD9, TNFAIP1, BMP2, PHLDB2, PALS1, FERMT2, CSRP2, SSTR2,
CCDC80, OSR2, AIDA, SAMD4A, GRAMD2B, TCF7L1, EFEMP1, GATA6, IL27, LUM, GPC6, HOXB9, FNDC1, SULF1, FXYD6, PLSCR4, HAPLN3, EBF4, GBP7, FGF7, GRB10, OXTR, EXT1, ACOD1, IL15RA,
HOXD13, TIPRL, CTHRC1, BLACE, IGFBP7, ARL5B, NXN, FOXF1, SOCS1, BMPR2, CKB, TNFSF9, HEG1, RASSF8, B4GALT4, SYDE1, CPEB2, OSMR, CCDC117, PANX1, EFNA1, TMEM63B, BAALC, PTX3, ADGRL4,
C19orf12, MEDAG, ANGPTL4, CDH11, CPNE8, LRRC32, SEMA3A, OPTN, GBP1P1, RND1, GPBP1, PLOD2, PRDM8, CA13, GFPT2, BATF2, FFAR3, LGALSL, CHSY3, RNF19B, CCN2, C11orf96, BAMBI, HDX, PGM5,
CSAG1, SLC22A3, NNMT, CXCL10, COL5A3, USP42, COL12A1, RP11-210H10__A.1, CGAS, RUSC1, VEGFC, SPSB1, ITGA11, LRRC3, GPR132, GBP4, RHCG, DNAAF1, HIGD2B, PLAAT1, RDH14, IL10, MACROH2A2, NPR3, ETV7,
NECTIN3, COL3A1, FSTL1, ISG20, LRP11, RIGI, GJA1, RIPK1, ITPKC, CXCL11, IL7, RBM7, ACVR1B, MAP4K5, FOXL1, PTGES3P1, GCH1, CLCF1, PXDN, TPM1, CCN1, CNP, DUSP2, ZHX2, DLL1,
LAMC1, DHX58, VEPH1, LHX2, ESM1, CALD1, RAB21, ADAMTS12, CFHR3, BPGM, THAP2, SAXO1, ZNF189, RBMXL1, LOX, CCNJ, HOXA10-HOXA9, CCSER2, SLAMF7, ZDHHC9, PML, GPR176, MYOCD, BDNF, PPP2CB,
HES4, HESX1, GPX8, WNT1, CSRNP2, PXT1, NTF3, ADM, TMEM200A, HPCA, PDGFRL, RTP4, PELI1, CDKN2B, APOL2, MS4A15, DCBLD1, KHDRBS3, MAGEA2, FMR1, ARSJ, PPP2R2A, PLEKHA4, AMIGO2, KIAA1217,
CYP7B1, GPR37, NOCT, AKAP7, GCNT4, EDIL3, DLC1, TANC1, TLK2, ZAN, SPATS2L, COL6A3, RBM17, SLCO3A1, NCOA7, CLIC4, ZNRF2, NIPAL4, BLZF1, HDIP1, RPS6KC1, RNF122, NKX3-1, FBN1, N4BP2L1,
TOP1, NEURL3, COL18A1, SNX7, PHACTR4, SOX17, OASL, KISS1R, CD40, MMAA, SMARCA5, TENT4A, KCNK2, STC2, ANO7L1, ZBTB10, MPZL1, UNC5C, CCN4, PEX5, MFAP2, LRFN5, CCL4, KRTAP21-1, RGS4,
CCL5, CDK17, TEK, CSAG3, RP11-726G1.1, CAV2, OR2I1, C1orf21, SAR1A, HES1, NOD1, ZC3HAV1, CDC42EP2, APOL1, NECTIN2, ATP10A, IFIT5, SHFL, NCK2, OR7E101P, TP53INP2, GTF2B, ARHGAP23, LYPD6, DSP,
LRIG3, UBTD2, TGFB2, FEM1C, CCL4L2, ECM2, RP11-12A2.1, FLG, TRIM36, IL15, ZBTB42, ERFE, FOXO3, MARCKS, RNF217, WBP4, BIRC2, GLIS3, MTMR9, IFI44, FKBP10, GBP2, PMEPA1, FRZB, TAGLN

Transcription factor: HOXD8 (homeobox D8)
